Response to Purine-Containing Compound (GO:0014074)
Homo sapiens, Enrichr library GO Biological Process 2026

Set type: genes annotated to a Gene Ontology biological process
Resource: http://www.geneontology.org/

Genes (25):
ABCC9, ADA, ADORA1, ADORA2A, ASPH, ATF1, CITED1, CREB1, DGKQ, DUOX1, DUOX2, ENPP1, KCNJ11, NDUFS4, NT5E, P2RX4, P2RX7, P2RY1, P2RY6, RYR1, RYR2, TLR7, TRPC3, TRPM2, VGF
